Organism: Homo sapiens
Source: miEAA, NPInter mature

microRNAs (18):
- hsa-miR-138-2-3p
- hsa-miR-183-3p
- hsa-miR-217-5p
- hsa-miR-25-3p
- hsa-miR-32-3p
- hsa-miR-363-3p
- hsa-miR-367-3p
- hsa-miR-374a-3p
- hsa-miR-374b-3p
- hsa-miR-4299
- hsa-miR-510-5p
- hsa-miR-548p
- hsa-miR-548q
- hsa-miR-568
- hsa-miR-668-3p
- hsa-miR-92a-1-5p
- hsa-miR-92b-3p
- hsa-miR-944

microRNA set: PBLD
